GO term: spermidine biosynthetic process
Species: Macaca mulatta
Database: Gene Ontology annotations
Description: The chemical reactions and pathways resulting in the formation of spermidine, N-(3-aminopropyl)-1,4-diaminobutane.
Identifier: GO:0008295
Synonyms: spermidine anabolism; spermidine biosynthesis; spermidine formation; spermidine synthesis
Parent terms: is a polyamine biosynthetic process; is a spermidine metabolic process
Aspect: biological process
Evidence codes: IBA biological aspect of ancestor; IEA electronic annotation

Genes annotated directly (3):
- A0A1D5QW44: involved in, IBA
- AMD1 (adenosylmethionine decarboxylase 1): involved in, IEA; IBA
- SRM (spermidine synthase): involved in, IBA
